Relations of Homo sapiens TRDMT1 in curated interaction databases, through Pathway Commons

TRDMT1 interacts with APP (BioGRID) [PMID 21832049]; BICD2 (BioGRID) [PMID 28718761]; CDK4 (BIND) [PMID 8805225]; CDK6 (BIND) [PMID 8805225]; COPS6 (IntAct/BioGRID/HPRD) [PMID 16169070]; DDX24 (IntAct/BioGRID/HPRD) [PMID 16169070]; DDX39A (BioGRID) [PMID 32393512]; DYNC1LI1 (BioGRID) [PMID 28718761]; EEF1A1 (IntAct/BioGRID/HPRD) [PMID 16169070]; EPPK1 (IntAct) [PMID 17353931]; GBE1 (IntAct/BioGRID) [PMID 21988832]; HUWE1 (BIND) [PMID 15989956]; IGKV2D-28 (IntAct) [PMID 17353931]; LRIF1 (BioGRID/HPRD) [PMID 16169070]; NFRKB (IntAct/BioGRID) [PMID 21988832]; PPP1R12A (IntAct/BioGRID) [PMID 28330616]; PPP1R16B (IntAct/BioGRID) [PMID 28330616]; PRKN (BioGRID) [PMID 35509820]; RBM48 (IntAct/BioGRID/HPRD) [PMID 16169070]; RIF1 (IntAct) [PMID 16169070]; SETDB1 (IntAct/BioGRID/HPRD) [PMID 16169070]; SNRPA1 (IntAct) [PMID 17353931]; SNRPD3 (IntAct/BioGRID) [PMID 21988832]; STX1A (IntAct/BioGRID/HPRD) [PMID 16169070]; TAF1 (BIND) [PMID 12808131].
TRDMT1 interacts with TBC1D2B (IntAct/BioGRID) [PMID 21988832]; TMC6 (BioGRID) [PMID 30938030]; UNC119 (IntAct/BioGRID/HPRD) [PMID 16169070]; UTP14A (IntAct/BioGRID/HPRD) [PMID 16169070].